Disease: hyper-IgE syndrome 6, autosomal dominant, with recurrent infections
Species: Homo sapiens
Database: GenCC gene-disease validity submissions
Identifier: MONDO:0957807

Genes (1):
- STAT6 (signal transducer and activator of transcription 6): strong (autosomal dominant, ClinGen) PMID:8085155 PMID:12646608; strong (autosomal dominant, PanelApp Australia) PMID:36216080 PMID:36758835
